# NFKBIZ (NFKB inhibitor zeta) (part 3 of 3)

Organism: Homo sapiens
Source: GTRD 20.06
Method: at least one ChIP-seq meta-cluster of the factor in the promoter, -1000 to +100 bp from the transcription start site

Bound genes, continued:
PDE2A-AS1, PDE4A, PDE4C, PDE4D, PDE4D-AS1, PDE4DIP, PDE4DIPP6, PDE6D, PDE7A, PDF, PDGFB, PDGFC, PDGFRB, PDHA1, PDHB, PDHX, PDIA3, PDIA5, PDIA6, PDK1, PDK2, PDK4, PDLIM1, PDLIM5, PDP1,
PDPR, PDPR2P, PDRG1, PDS5A, PDS5B, PDSS1, PDXDC1, PDXK, PDXP, PDXP-DT, PDZD7, PDZD8, PEAK3, PEBP1, PECR, PEDS1, PEDS1-UBE2V1, PEF1, PEG10, PEG3, PELATON, PELI1, PELO, PELP1, PELP1-DT,
PER1, PER2, PET117, PEX10, PEX11A, PEX13, PEX16, PEX3, PEX6, PFAS, PFDN1, PFDN4, PFDN6, PFKFB1, PFKFB4, PFN2, PFN4, PGAM1, PGAP1, PGAP2, PGAP4, PGBD1, PGBD4, PGBD5, PGC,
PGF, PGM2L1, PGM3, PGP, PGRMC1, PGRMC2, PHACTR4, PHB1, PHB2, PHF1, PHF10, PHF13, PHF20, PHF21A, PHF7, PHGDH, PHIP, PHKB, PHLDA1, PHLDB1, PHLDB2, PHLPP1, PHLPP2, PHOSPHO2, PHPT1,
PHRF1, PHYH, PHYKPL, PIAS3, PIAS4, PIBF1, PIERCE1, PIEZO1, PIF1, PIGB, PIGBOS1, PIGC, PIGG, PIGH, PIGL, PIGM, PIGN, PIGP, PIGS, PIGT, PIGU, PIGV, PIGW, PIGX, PIK3CB,
PIK3IP1, PIK3R1, PIK3R3, PIKFYVE, PIM1, PIM2, PIM3, PIN1, PIN1-DT, PINK1, PINX1, PIP4K2B, PIP4P1, PIP4P2, PIP5K1A, PIP5K1B, PIP5K1C, PIP5KL1, PIPOX, PISD, PITHD1, PITX1, PIWIL2, PJA2, PJVK,
PKD1L2, PKD1P6, PKDCC, PKHD1L1, PKIB, PKIG, PKLR, PKM, PKMYT1, PKN3, PKNOX1, PKP3, PKP4, PLA2G12A, PLA2G4D, PLA2G4E-AS1, PLA2G6, PLAA, PLAG1, PLAGL2, PLBD2, PLCD1, PLCD3, PLCH1, PLCXD1,
PLCXD2, PLD1, PLD3, PLD6, PLEC, PLEKHA4, PLEKHA6, PLEKHA7, PLEKHA8, PLEKHA8P1, PLEKHB1, PLEKHF1, PLEKHG2, PLEKHG4, PLEKHG5, PLEKHJ1, PLEKHM3, PLEKHO2, PLG, PLIN2, PLIN4, PLK1, PLK3, PLLP, PLOD2,
PLOD3, PLPBP, PLPP6, PLPPR1, PLRG1, PLSCR1, PLXDC1, PLXNB1, PLXNB3, PM20D2, PMEL, PMPCA, PMPCB, PMS2, PMS2CL, PMS2P3, PMS2P4, PNKD, PNN, PNPLA2, PNPO, PNPT1, PNRC1, PNRC1-DT, PNRC2,
POC1A, POC1B-GALNT4, PODXL2, POFUT1, POFUT2, POGK, POLA2, POLD2, POLD3, POLD4, POLDIP3, POLE, POLE2, POLE3, POLE4, POLG, POLG-DT, POLI, POLM, POLR1C, POLR1F, POLR1G, POLR1H, POLR1HASP, POLR2B,
POLR2C, POLR2I, POLR2J, POLR2J3-UPK3BL2, POLR2J4, POLR2L, POLR3B, POLR3C, POLR3D, POLR3F, POLR3G, POLR3GL, POLR3K, POLRMT, POM121, POM121C, POM121L2, POMGNT1, POMT1, POMZP3, PON3, POP1, POP4, POP7, POR,
POTEF, POU2AF1, POU2F2, POU3F1, PPA2, PPAN, PPAN-P2RY11, PPARD, PPARG, PPARGC1A, PPARGC1B, PPCDC, PPCS, PPFIA3, PPFIBP2, PPHLN1, PPIA, PPIF, PPIG, PPIH, PPIL4, PPIL6, PPIP5K2, PPM1B, PPM1E,
PPM1H, PPM1J, PPM1M, PPM1N, PPME1, PPP1CA, PPP1CB, PPP1CC, PPP1R10, PPP1R12C, PPP1R13L, PPP1R14B, PPP1R15A, PPP1R15B, PPP1R21, PPP1R37, PPP1R3C, PPP1R3E, PPP1R42, PPP1R7, PPP1R9B, PPP2CA, PPP2CB, PPP2R2A, PPP2R3B,
PPP2R3C, PPP2R5A, PPP2R5B, PPP3CB, PPP3CB-AS1, PPP3R1, PPP4C, PPP4R2, PPP4R3A, PPP5C, PPP5D1P, PPP6C, PPP6R1, PPP6R2, PPWD1, PRAG1, PRAP1, PRC1, PRCC, PRDM10, PRDX1, PRDX2, PRDX3, PRDX6, PREP,
PREX1, PRIM1, PRIM2, PRKAA1, PRKAB1, PRKAB2, PRKACB, PRKAG1, PRKCA, PRKCE, PRKCH, PRKCI, PRKCQ, PRKCQ-AS1, PRKCZ, PRKD3, PRKD3-DT, PRKDC, PRKRA, PRLHR, PRLR, PRMT1, PRMT2, PRMT2IP, PRMT3,
PRMT6, PRMT7, PRND, PRO1804, PROC, PRODH2, PRORP, PRORSD1P, PROSER1, PROSER2, PROSER2-AS1, PROX1, PROX1-AS1, PRP4K, PRPF18, PRPF19, PRPF3, PRPF31, PRPF40A, PRPF40B, PRPF6, PRPF8, PRPSAP1, PRPSAP2, PRR13,
PRR3, PRR5, PRR5-ARHGAP8, PRR7, PRRC1, PRRC2C, PRRG2, PRRT1B, PRRT2, PRSS23, PRSS27, PRSS48, PRTG, PRUNE2, PRXL2A, PRXL2B, PSCA, PSD, PSD2-AS1, PSEN1, PSENEN, PSIP1, PSMA2, PSMA3-AS1, PSMA5,
PSMA6, PSMA7, PSMB1, PSMB10, PSMB3, PSMB5, PSMB6, PSMB8, PSMB8-AS1, PSMB9, PSMC1, PSMC2, PSMC3IP, PSMD1, PSMD11, PSMD12, PSMD14, PSMD14-DT, PSMD2, PSMD3, PSMD4, PSMD7, PSMD7-DT, PSMD8, PSMD9,
PSME2, PSME3, PSME3IP1, PSME4, PSMF1, PSMG1, PSMG3, PSMG3-AS1, PSMG4, PSORS1C1, PSPC1, PSPH, PSRC1, PSTK, PTBP1, PTBP2, PTBP3, PTCD1, PTCD2, PTCH1, PTDSS2, PTEN, PTGES3L, PTGES3L-AARSD1, PTGR1,
PTGR3, PTK6, PTK7, PTMA, PTP4A1, PTP4A2, PTPA, PTPN1, PTPN11, PTPN12, PTPN18, PTPN23, PTPN23-DT, PTPN4, PTPRA, PTPRM, PTPRN, PTPRS, PTRH1, PTRH2, PTS, PTTG1IP, PUDP, PUM2, PUM3,
PURA, PURPL, PUS1, PUS10, PUS3, PXMP2, PXN, PXN-AS1, PYCARD, PYCR1, PYCR2, PYGL, PYGO2, PYURF, QARS1, QKI, QPCTL, QRICH1, QTGAL, QTMAN, R3HCC1, R3HCC1L, R3HDM2, R3HDM2-DT, R3HDML-AS1,
RAB11A, RAB11B, RAB11B-AS1, RAB11FIP1, RAB11FIP2, RAB11FIP4, RAB11FIP5, RAB12, RAB14, RAB17, RAB17-DT, RAB18, RAB1A, RAB21, RAB22A, RAB27A, RAB2A, RAB2B, RAB30, RAB30-DT, RAB31, RAB32, RAB33B, RAB33B-AS1, RAB35,
RAB35-AS1, RAB37, RAB3D, RAB3IL1, RAB3IP, RAB3IP-DT, RAB40B, RAB40C, RAB42, RAB43, RAB4B, RAB5B, RAB5IF, RAB6A, RAB7A, RAB8B, RAB9A, RABAC1, RABEP1, RABEP2, RABGAP1, RABGAP1L, RABGAP1L-DT, RABGEF1, RABGGTA,
RABGGTB, RABL2A, RABL2B, RABL3, RACK1, RAD1, RAD17, RAD18, RAD21L1, RAD23A, RAD23B, RAD50, RAD51, RAD51-AS1, RAD51B, RAD51C, RAD51D, RAD52, RAD9A, RAD9B, RAF1, RAG1, RAI1, RALA, RALB,
RALBP1, RALGAPA1, RALGAPA1P1, RALGAPA2, RALGAPB, RALGDS, RALGPS2, RALY, RAMAC, RAMP1, RAN, RANBP1, RANBP2, RANBP3, RANBP3-DT, RANBP6, RANBP9, RANGAP1, RAP1B, RAP1GAP, RAP1GDS1, RAP2B, RAP2C, RAP2C-AS1, RAPGEFL1,
RARG, RARS1, RARS2, RASAL2, RASAL2-AS1, RASGRF1, RASGRP2, RASL10B, RASSF1, RASSF5, RASSF7, RB1CC1, RBAK, RBAK-RBAKDN, RBBP5, RBBP8, RBBP9, RBFA, RBFOX2, RBIS, RBKS, RBL2, RBM12B, RBM12B-DT, RBM14,
RBM14-RBM4, RBM15, RBM15-AS1, RBM15B, RBM17, RBM18, RBM19, RBM23, RBM24, RBM25, RBM27, RBM27-POU4F3, RBM28, RBM33, RBM33-DT, RBM34, RBM39, RBM45, RBM47, RBM7, RBMS1, RBMS3-AS3, RBMX, RBMXL1, RBPJ,
RBPMS-AS1, RBSN, RC3H1, RC3H1-DT, RCAN1, RCBTB1, RCBTB2, RCC1, RCC1L, RCC2-AS1, RCCD1, RCHY1, RCL1, RCN1, RCOR1, RCOR2, RDH10, RDH11, RECQL5, REL, REL-DT, RELA, RELB, RELCH, RELT,
REPIN1, REPS1, RER1, RERE, RESF1, RESP18, RETREG2, RETREG3, REV1, REXO1, REXO4, REXO5, RFC1, RFC2, RFC3, RFC4, RFC5, RFFL, RFNG, RFX1, RFX2, RGL1, RGL2, RGMB, RGMB-AS1,
RGN, RGPD8, RGS14, RGS3, RGS5, RHBDF1, RHBDL1, RHOA, RHOB, RHOC, RHOF, RHOG, RHOT1, RHPN2, RIC1, RIC8A, RIC8B, RICTOR, RIDA, RIIAD1, RILP, RIMKLA, RING1, RINT1, RIOK2,
RIPK1, RIPOR1, RLF, RMDN2, RMI1, RMI2, RMND1, RMND5A, RMP24, RN7SKP114, RN7SKP175, RN7SKP92, RN7SL1, RN7SL132P, RN7SL2, RN7SL3, RN7SL363P, RN7SL525P, RN7SL736P, RN7SL784P, RN7SL832P, RN7SL868P, RNA5S17, RNA5SP146, RNA5SP21,
RNA5SP237, RNA5SP283, RNA5SP40, RNA5SP60, RNASE11, RNASE4, RNASEH1, RNASEH1-DT, RNASEH2A, RNASEH2B, RNASEH2C, RND1, RND2, RNF103, RNF103-CHMP3, RNF11, RNF111, RNF114, RNF115, RNF121, RNF123, RNF13, RNF130, RNF138, RNF139,
RNF139-DT, RNF141, RNF144A, RNF145, RNF149, RNF157-AS1, RNF169, RNF183, RNF185, RNF186, RNF19A, RNF19B, RNF2, RNF20, RNF207, RNF213, RNF216, RNF216P1, RNF220, RNF227, RNF31, RNF38, RNF4, RNF43, RNF44,
RNF6, RNFT2, RNGTT, RNMT, RNPEP, RNPEPL1, RNPS1, RNU1-1, RNU1-6P, RNU11, RNU12, RNU2-17P, RNU2-2, RNU4-1, RNU4-2, RNU5A-8P, RNU5B-1, RNU5E-1, RNU5E-4P, RNU6-1, RNU6-2, RNU6-237P, RNU6-323P, RNU6-409P, RNU6-563P,
RNU6-599P, RNU6-7, RNU6-728P, RNU6-745P, RNU6-9, RNU6-919P, RNU6-92P, RNU7-1, RNU7-160P, RNU7-27P, RNU7-70P, RNVU1-14, RNVU1-15, RNVU1-19, RNVU1-2, RNVU1-26, RNVU1-28, RNVU1-3, RNVU1-6, RNY1, RNY4P10, ROCK1P1, ROCK2, ROGDI, ROMO1,
RORA, RORA-AS1, RORC, RPAP1, RPAP3, RPE, RPF2, RPGRIP1, RPGRIP1L, RPH3A, RPL10, RPL10A, RPL10P15, RPL11, RPL13, RPL13A, RPL13P5, RPL15, RPL17, RPL17-C18orf32, RPL18, RPL21, RPL21P43, RPL22, RPL22L1,
RPL22P19, RPL23AP21, RPL23AP7, RPL23AP79, RPL23AP82, RPL24, RPL27, RPL27A, RPL28, RPL29, RPL30, RPL31, RPL34, RPL34-DT, RPL35AP17, RPL36AL, RPL37, RPL37A, RPL37A-DT, RPL38, RPL39, RPL41, RPL4P6, RPL5, RPL6,
RPL7, RPL7A, RPL9P14, RPLP0, RPLP0P2, RPLP1, RPN1, RPP21, RPP25L, RPP30, RPPH1, RPRD1A, RPRD1B, RPRD2, RPS11, RPS12, RPS13, RPS15, RPS15A, RPS16, RPS17, RPS18, RPS19BP1, RPS2, RPS20,
RPS20P28, RPS21, RPS21-DT, RPS23, RPS24, RPS26, RPS27, RPS27A, RPS27L, RPS29, RPS29P25, RPS2P46, RPS3, RPS4X, RPS6, RPS6KA4, RPS6KB1, RPS7, RPS9, RRAGA, RRAGC, RRAGC-DT, RRBP1, RREB1, RRM1,
RRM2B, RRN3, RRP12, RRP15, RRP1B, RRP36, RRP7A, RRP7BP, RRP8, RRP9, RRS1, RRS1-DT, RSAD2, RSBN1L, RSL24D1, RSPH14, RSPH3, RSPRY1, RSRC1, RSRP1, RSU1, RTBDN, RTBDN-AS1, RTEL1, RTF1,
RTF2, RTKN, RTL10, RTN3, RTN4, RTRAF, RTTN, RUFY3, RUNDC3A, RUSC1, RUSC1-AS1, RUSF1, RUSF1-DT, RWDD1, RWDD2A, RXRB, S100A11, S100A14, S100P, S100PBP, SAAL1, SAC3D1, SACK1D, SACK1G, SACM1L,
SAE1, SAFB, SAFB2, SAMD11, SAMD15, SAMD4A, SAMD4B, SAP18, SAP30, SAP30-DT, SAP30BP, SAR1A, SARAF, SARDH, SARNP, SART1, SART3, SAT1, SAT1-DT, SAT2, SATB2, SAV1, SAXO1, SAXO5, SAXO6,
SAYSD1, SBDS, SBNO2, SC5D, SCAF4, SCAMP1, SCAMP2, SCAMP4, SCAMP5, SCAND1, SCAND3, SCAND3-AS1, SCAP, SCAPER, SCARB1, SCARB2, SCARNA16, SCARNA18B, SCARNA2, SCAT8, SCD, SCFD1, SCG2, SCG3, SCGN,
SCLT1, SCLY, SCMH1-DT, SCN2A, SCN4B, SCNN1A, SCO1, SCOC, SCP2, SCRIB, SCRN2, SCRT1, SCTR-AS1, SCUBE1, SCUBE1-AS1, SDAD1, SDC1, SDC4, SDCBP, SDCBP2, SDF2, SDF2L1, SDHAF2, SDHAF3, SDHAP1,
SDHAP2, SDHC, SDK1, SEC13, SEC14L1, SEC14L5, SEC16A, SEC22B, SEC22C, SEC24A, SEC24C, SEC31A, SEC61A1, SEC61A2, SEC61B, SEC61G, SEC61G-DT, SEC62, SEC63, SECISBP2, SECISBP2L, SEH1L, SEL1L, SEL1L2, SELENOF,
SELENOI, SELENOK, SELENOM, SELENOOLP, SELENOP, SEMA3B, SEMA3D, SEMA3F, SEMA4C, SEMA4F, SEMA6A, SEMA6C, SENP5, SENP7, SEPHS1, SEPTIN1, SEPTIN10, SEPTIN7P1, SEPTIN7P13, SEPTIN7P2, SEPTIN7P9, SEPTIN8, SERF2, SERINC1, SERP1,
SERPINA1, SERPINA10, SERPINA11, SERPINA12, SERPINA5, SERPINB1, SERPINB6, SERPINB9, SERPINF2, SERTAD2, SERTAD3, SETD2, SETD3, SETD4, SETD5, SETD9, SETDB1, SEZ6, SF1, SF3A1, SF3A2, SF3A3, SF3B3, SF3B6, SFI1,
SFPQ, SFR1, SFSWAP, SFT2D3, SGCE, SGF29, SGK1, SGK2, SGK3, SGPL1, SGPP1, SGSM2, SGTA, SGTB, SH2B1, SH2D5, SH2D6, SH2D7, SH3BGR, SH3BGRL2, SH3BGRL3, SH3BP2, SH3D19, SH3GL1, SH3GLB1,
SH3GLB2, SH3PXD2A, SH3PXD2B, SH3RF2, SH3TC1, SH3YL1, SHANK2, SHARPIN, SHB, SHBG, SHC1, SHC2, SHF, SHFL, SHH, SHISA5, SHLD2, SHMT1, SHOC1, SHOC2, SHQ1, SIAH1, SIAH2, SIGIRR, SIKE1,
SIL1, SIMC1, SINHCAF, SIPA1L1, SIPA1L3, SIRAL2, SIRT1, SIRT6, SIX5, SKA1, SKA3, SKIC2, SKIC3, SKIDA1, SKIL, SKOR1-AS1, SLAIN2, SLBP, SLC11A2, SLC12A1, SLC12A4, SLC12A9, SLC12A9-AS1, SLC13A3, SLC13A5,
SLC15A4, SLC16A1, SLC16A3, SLC16A5, SLC17A5, SLC17A6, SLC17A7, SLC17A9, SLC18B1, SLC19A1, SLC19A2, SLC19A3, SLC1A5, SLC20A2, SLC22A10, SLC22A11, SLC22A23, SLC23A1, SLC23A2, SLC24A1, SLC25A1, SLC25A10, SLC25A12, SLC25A13, SLC25A16,
SLC25A18, SLC25A22, SLC25A24, SLC25A25, SLC25A26, SLC25A32, SLC25A36, SLC25A38, SLC25A40, SLC25A42, SLC25A44, SLC25A45, SLC25A5, SLC25A5-AS1, SLC26A11, SLC27A2, SLC27A4, SLC27A5, SLC29A1, SLC29A2, SLC29A3, SLC2A1, SLC2A11, SLC2A2, SLC2A4RG,
SLC2A8, SLC2A9, SLC30A1, SLC30A6, SLC30A6-DT, SLC30A7, SLC31A1, SLC33A1, SLC33A2, SLC34A1, SLC35A3, SLC35A5, SLC35B3, SLC35B4, SLC35D1, SLC35D2, SLC35E1, SLC35E2B, SLC35E3, SLC35H1, SLC36A1, SLC37A3, SLC37A4, SLC38A1, SLC38A11,
SLC38A12, SLC38A2, SLC38A4, SLC38A4-AS1, SLC38A5, SLC38A6, SLC38A7, SLC38A9, SLC39A1, SLC39A10, SLC39A11, SLC39A14, SLC39A3, SLC39A5, SLC39A8, SLC39A9, SLC3A2, SLC41A1, SLC41A3, SLC43A1, SLC44A1, SLC44A4, SLC45A4, SLC46A1, SLC4A11,
SLC4A2, SLC51A, SLC5A3, SLC5A4-AS1, SLC5A9, SLC60A1, SLC61A1, SLC66A2, SLC66A3, SLC6A12, SLC7A11, SLC7A2, SLC7A6, SLC7A6OS, SLC7A7, SLC8A2, SLC9A1, SLC9A3-OT1, SLC9A5, SLC9A8, SLC9B1, SLC9D1, SLCO2B1, SLCO4A1, SLCO4A1-AS1,
SLCO4C1, SLF1, SLF2, SLIRP, SLMAP, SLTM, SLU7, SLX4IP, SMAD1, SMAD3, SMAD3-AS1, SMAD4, SMAD5, SMAP1, SMARCAD1, SMARCAD1-DT, SMARCAL1, SMARCC2, SMARCD1, SMARCD2, SMC3, SMC4, SMCHD1, SMCR8, SMDT1,
SMG1, SMG1P1, SMG1P3, SMG1P5, SMG5, SMG6, SMG7, SMG7-AS1, SMG8, SMIM1, SMIM10L2B, SMIM19, SMIM2-AS1, SMIM26, SMIM29, SMIM30, SMIM5, SMLR1, SMNDC1, SMO, SMOC1, SMOX, SMPD2, SMPD3, SMPD4,
SMPDL3A, SMTN, SMURF1, SMURF2, SMYD2, SNAI1, SNAP23, SNAP25-AS1, SNAP47, SNAPC5, SNF8, SNHG1, SNHG11, SNHG12, SNHG17, SNHG19, SNHG20, SNHG21, SNHG25, SNHG31, SNHG33, SNHG5, SNHG7, SNHG8, SNIP1,
SNORA14B, SNORA16A, SNORA24, SNORA24B, SNORA26, SNORA50C, SNORA57, SNORA74C-1, SNORA78, SNORD101, SNORD104, SNORD118, SNORD12C, SNORD13, SNORD13P3, SNORD15A, SNORD24, SNORD25, SNORD26, SNORD27, SNORD3J, SNORD45C, SNORD49A, SNORD50B, SNORD54,
SNORD58B, SNORD60, SNORD84, SNORD95, SNRNP25, SNRNP27, SNRNP40, SNRPA, SNRPA1, SNRPA1-DT, SNRPB, SNRPB2, SNRPC, SNRPD1, SNRPD2, SNRPD3, SNRPE, SNRPF, SNRPF-DT, SNRPG, SNRPN, SNTA1, SNTB1, SNTB2, SNTG1,
SNU13, SNUPN, SNURF, SNX1, SNX13, SNX16, SNX17, SNX18, SNX2, SNX22, SNX24, SNX25, SNX5, SNX7, SNX8, SNX9, SOCS1, SOCS2, SOCS3, SOCS3-DT, SOCS5, SOCS7, SOD2, SORBS1, SORBS2,
SORBS3, SORD2P, SORL1, SORT1, SOS1, SOWAHC, SOWAHD, SOX18, SOX6, SOX9, SOX9-AS1, SP110, SP140L, SP2, SP3, SP4, SP9, SPACA5, SPACA9, SPAG1, SPAG16, SPAG4, SPAG8, SPATA1, SPATA20,
SPATA33, SPATS2L, SPCS1, SPCS3, SPCS3-AS1, SPECC1L, SPECC1L-ADORA2A, SPEF1, SPEG, SPEN, SPESP1, SPG11, SPHK1, SPHK2, SPICE1, SPICP4, SPIDR, SPIN2B, SPIN3, SPIRE2, SPMIP4, SPMIP6, SPMIP8, SPOCD1, SPON2,
SPOP, SPOPL, SPOUT1, SPPL2A, SPR, SPRED1, SPRED2, SPRING1, SPRY1, SPRY2, SPRYD4, SPRYD7, SPSB3, SPTAN1, SPTB, SPTBN1, SPTBN4, SPTLC1, SQSTM1, SRA1, SRARP, SRC, SRCAP, SRCIN1, SRD5A3,
SRD5A3-AS1, SREBF1, SREBF2, SREK1, SREK1IP1, SRFBP1, SRGAP3, SRM, SRP14, SRP14-DT, SRP19, SRP68, SRP72, SRP72P2, SRPK1, SRRD, SRRM1, SRRM3, SRRM5, SRRT, SRSF1, SRSF10, SRSF11, SRSF2, SRSF3,
SRSF4, SRSF5, SRSF6, SRSF7, SRXN1, SS18L1, SS18L2, SSBP1, SSH2, SSR1, SSTR5, SSTR5-AS1, SSU72, SSU72-AS1, ST13, ST3GAL2, ST6GAL1, ST6GALNAC6, ST7-OT4, ST7L, STAB1, STAG1, STAG1-DT, STAG2, STAG3L4,
STAG3L5P, STARD13, STARD3, STARD3NL, STARD4, STARD9, STAT1, STAT3, STAT5B, STAU1, STC2, STEAP2, STEAP2-AS1, STEEP1, STIM1, STIP1, STK10, STK16, STK17A, STK25, STK3, STK32C, STK4, STK4-DT, STK40,
STKLD1, STMN1, STMN3, STMP1, STOX1, STPG1, STPG2, STRAP, STRBP, STRIP2, STRN, STUB1, STUB1-DT, STX10, STX16, STX16-NPEPL1, STX17, STX18, STX18-AS1, STX3, STX6, STXBP1, STXBP3, STXBP5, STXBP5-AS1,
STXBP5L, STYXL1, SUB1, SUFU, SUGCT, SUGP2, SUGT1, SUGT1-DT, SUGT1P4-STRA6LP, SUGT1P4-STRA6LP-CCDC180, SULT1A1, SULT1C2, SULT2A1, SUMF2, SUMO3, SUN1, SUN2, SUN3, SUPT3H, SUPT5H, SUPT6H, SUPV3L1, SURF4, SUSD6, SUV39H1,
SUZ12, SVBP, SVIL, SVIL-AS1, SVIP, SVOP, SWSAP1, SYBU, SYCE3, SYDE2, SYF2, SYMPK, SYN1, SYN3, SYNCRIP, SYNE4, SYNGAP1, SYNJ1, SYNJ2BP, SYNJ2BP-COX16, SYNRG, SYP, SYPL1, SYT1, SYT11,
SYT14, SYT4, SYT5, SYT7, SYT8, SYVN1, SZT2, TACC2, TACC3, TACO1, TACR1-AS1, TADA3, TAF1, TAF10, TAF12, TAF13, TAF15, TAF1B, TAF1C, TAF1D, TAF2, TAF3, TAF4, TAF6, TAF8,
TAF9, TAF9B, TAFA2, TAFA4, TAFA5, TAMALIN, TANGO2, TANK, TAOK1, TAOK2, TAOK3, TAP2, TARBP1, TARBP2, TARDBP, TARS2, TASOR, TASOR2, TASP1, TATDN1, TATDN2, TATDN3, TAX1BP1, TBC1D10A, TBC1D12,
TBC1D13, TBC1D14, TBC1D15, TBC1D16, TBC1D19, TBC1D22A, TBC1D2B, TBC1D31, TBC1D4, TBC1D5, TBC1D8, TBC1D8-AS1, TBC1D9B, TBCB, TBCCD1, TBCD, TBCK, TBK1, TBKBP1, TBL1X, TBL2, TBL3, TBPL1, TBX15, TBX21,
TBX3, TBX6, TBXAS1, TCAIM, TCEA1, TCEA2, TCERG1, TCF12, TCF25, TCF3, TCF7L2, TCFL5, TCIM, TCIRG1, TCP1, TCP11L2, TCTA, TCTN3, TDG, TDP1, TDP2, TDRD10, TDRD3, TDRD7, TDRKH,
TDRKH-AS1, TDRP, TEAD1, TEAD2, TEAD3, TEAD4, TECPR2, TEDC1, TEF, TEFM, TELO2, TENT4A, TENT4B, TENT5A, TEP1, TERF1, TERF2, TERLR1, TESC, TESK2, TEX10, TEX14, TEX14BP, TEX19, TEX2,
TEX261, TEX264, TEX48, TF, TFAM, TFDP1, TFE3, TFEB, TFF1, TFIP11, TFIP11-DT, TFPI, TFPT, TFR2, TFRC, TGDS, TGFBI, TGFBR2, TGIF1, TGIF2, TGIF2-RAB5IF, TGILR, TGM2, THADA, THAP1,
THAP10, THAP11, THAP12, THAP2, THAP6, THAP7, THAP7-AS1, THEM4, THEM6, THG1L, THNSL1, THOC1, THOC3, THOC5, THPO, THUMPD1, THUMPD2, THUMPD3, TIA1, TIAL1, TICAM1, TICRR, TIFA, TIGAR, TIGD1,
TIGD2, TIGD4, TIGD6, TIMM13, TIMM22, TIMM23, TIMM29, TIMM44, TIMM8A, TIMMDC1, TIMP1, TINAG, TINAGL1, TINF2, TIPARP, TIPIN, TIPRL, TIRAP, TJAP1, TJP1, TJP3, TK1, TK2, TKT, TLCD1,
TLCD2, TLCD3A, TLCD3B, TLE1, TLE1-DT, TLE3, TLE6, TLNRD1, TLX2, TM2D1, TM2D2, TM2D3, TM4SF1, TM4SF19-AS1, TM4SF5, TM7SF2, TM9SF1, TM9SF3, TM9SF4, TMA16, TMA7, TMBIM6, TMC6, TMC7, TMCC1,
TMCO1, TMCO2, TMCO6, TMED10, TMED3, TMED7, TMED7-TICAM2, TMED8, TMEM101, TMEM106A, TMEM106B, TMEM107, TMEM11, TMEM11-DT, TMEM115, TMEM121, TMEM123, TMEM126A, TMEM127, TMEM128, TMEM129, TMEM131, TMEM131L, TMEM138, TMEM140,
TMEM141, TMEM147, TMEM147-AS1, TMEM14A, TMEM14B, TMEM14B-DT, TMEM14C, TMEM150B, TMEM161B, TMEM161B-DT, TMEM165, TMEM167A, TMEM167B, TMEM169, TMEM170B, TMEM177, TMEM179, TMEM179B, TMEM18, TMEM18-DT, TMEM181, TMEM184A, TMEM186, TMEM192, TMEM198,
TMEM203, TMEM212, TMEM214, TMEM216, TMEM218, TMEM220, TMEM220-AS1, TMEM222, TMEM238, TMEM245, TMEM248, TMEM25, TMEM250, TMEM256, TMEM258, TMEM259, TMEM268, TMEM272, TMEM33, TMEM35B, TMEM37, TMEM39B, TMEM41A, TMEM42, TMEM43,
TMEM45B, TMEM50A, TMEM50B, TMEM51, TMEM62, TMEM63B, TMEM69, TMEM70, TMEM74B, TMEM79, TMEM82, TMEM86B, TMEM8B, TMEM98, TMPPE, TMPRSS9, TMSB10, TMT1B, TMTC3, TMX1, TMX3, TNFAIP1, TNFAIP2, TNFAIP3, TNFRSF10B,
TNFRSF10B-AS1, TNFRSF10D, TNFRSF21, TNFSF13, TNFSF4, TNFSF9, TNIP1, TNIP2, TNK1, TNKS2, TNKS2-DT, TNNI2, TNNT1, TNPO1, TNRC18, TNRC6A, TNRC6B, TNRC6C, TNS1, TOB1, TOB1-AS1, TOB2, TOLLIP, TOLLIP-DT, TOM1,
TOM1L2, TOMM20, TOMM22, TOMM34, TOMM5, TOMM6, TOP1, TOP1MT, TOP2A, TOP2B, TOP3A, TOP3B, TOP6BL, TOPORS, TOR1A, TOR1B, TOR3A, TOX4, TP53, TP53BP1, TP53BP2, TP53I3, TP53INP2, TP53RK, TPD52L1,
TPH2, TPI1, TPK1, TPM1, TPM3, TPM4, TPMT, TPRA1, TPRKB, TPRN, TPST1, TPT1, TRAF2, TRAF3IP3, TRAF6, TRAF7, TRAK1, TRAM2, TRAM2-AS1, TRAPPC10, TRAPPC14, TRAPPC2, TRAPPC2B, TRAPPC5, TRAPPC6A,
TRAPPC6B, TRAPPC8, TRAPPC9, TRCR1, TRDMT1, TREH, TRIAP1, TRIB1, TRIB3, TRIM15, TRIM23, TRIM24, TRIM28, TRIM31, TRIM32, TRIM4, TRIM41, TRIM44, TRIM47, TRIM50, TRIM52, TRIM65, TRIM67, TRIM69, TRIM74,
TRIP10, TRIP11, TRIP12, TRIP13, TRIP4, TRIR, TRMO, TRMT1, TRMT10C, TRMT11, TRMT2A, TRMT5, TRMT6, TRMT61B, TRMU, TRNP1, TRPC1, TRPM4, TRPT1, TRPV2, TRUB1, TSC1, TSC22D1, TSC22D2, TSEN2,
TSEN34, TSEN54, TSFM, TSGA10, TSHR, TSKU, TSKU-AS1, TSLIG2, TSLIG3B, TSNARE1, TSNAX, TSNAX-DISC1, TSNAX-DT, TSPAN1, TSPAN10, TSPAN3, TSPAN31, TSPAN4, TSPAN8, TSPAN9, TSPEAR-AS1, TSPYL2, TSR1, TSR3, TSSC4,
TSSK3, TSSK6, TST, TSTD2, TSTD3, TTBK1, TTC1, TTC12, TTC12-DT, TTC14, TTC14-DT, TTC16, TTC19, TTC21A, TTC21B, TTC23, TTC28, TTC3, TTC32, TTC36-AS1, TTC39C, TTC4, TTC41P, TTC5, TTC7A,
TTC8, TTC9C, TTI1, TTI2, TTK, TTLL11, TTLL12, TTLL13, TTPAL, TTR, TTYH1, TTYH2, TUBA1B, TUBA3FP, TUBA4A, TUBB, TUBB2A, TUBB3, TUBB4B, TUBD1, TUBGCP3, TUBGCP6, TUFM, TUFT1, TULP3,
TUSC2, TUT1, TUT7, TVP23B, TVP23C, TVP23C-CDRT4, TWNK, TXLNGY, TXN, TXNDC11, TXNDC15, TXNDC5, TXNDC9, TXNIP, TXNL4A, TXNL4B, TXNRD1, TXNRD2, TYMP, TYMS, TYRO3, TYSND1, TYW1, TYW1B, TZMP1,
U2AF1L4, U2AF2, U2SURP, U2SURP-AS1, U8, U91324.1, UAP1, UAP1L1, UBA1, UBA2, UBA52, UBA6, UBA6-DT, UBAC1, UBALD1, UBAP1, UBAP2, UBASH3B, UBB, UBC, UBE2A, UBE2B, UBE2D1, UBE2D2, UBE2D3,
UBE2D4, UBE2E1, UBE2E3, UBE2F, UBE2F-SCLY, UBE2I, UBE2J2, UBE2L3, UBE2N, UBE2Q1, UBE2S, UBE2V1P4, UBE2V2, UBE2W, UBE2Z, UBE3C, UBE3D, UBE4B, UBL3, UBP1, UBR1, UBR2, UBR4, UBR5, UBXN1,
UBXN11, UBXN2B, UBXN6, UCHL3, UCP2, UFC1, UFD1, UFSP1, UGCG, UGT2A3, UGT2B10, UGT2B11-AS1, UGT2B4, UGT2B7, UHRF2, UIMC1, ULK3, ULK4, UMPS, UNC119, UNC13A, UNC45A, UNC50, UNC79, UNC80,
UNC93B1, UNK, UPB1, UPF3A, UPP2, UQCC2, UQCC3, UQCC4, UQCC6, UQCR10, UQCRC1, UQCRC2, UQCRH, UQCRQ, URB1, URGCP, URI1, USB1, USE1, USF2, USH1G, USHBP1, USO1, USP10, USP12,
USP13, USP14, USP19, USP2, USP2-AS1, USP20, USP21, USP22, USP27X, USP27X-DT, USP3, USP30, USP31, USP32, USP33, USP34, USP34-DT, USP35, USP36, USP37, USP38, USP38-DT, USP4, USP40, USP42,
USP45, USP49, USP54, USP6NL, USP7, USP7-AS1, USP9X, USPL1, UTP11, UTP14A, UTP20, UTP25, UTP3, UTP4, UTP6, UTRN, UTS2B, UXS1, VAMP3, VAMP8, VAPA, VARS2, VASN, VASP, VAV2,
VCP, VCPKMT, VDAC1, VDAC2, VEGFA, VEZF1, VGF, VGLL4, VHL, VIL1, VILL, VIP, VKORC1, VMA21, VMAC, VMP1, VNN3P, VPS13C, VPS16, VPS18, VPS25, VPS28, VPS29, VPS33A, VPS33B,
VPS33B-DT, VPS36, VPS37A, VPS37C, VPS41, VPS4A, VPS51, VPS52, VPS54, VPS72, VPS9D1, VRK3, VRTN, VSIG10, VTI1B, VTN, VTRNA1-1, VWA8, VWA8-AS1, VWC2L, VWCE, WAC, WASF2, WASHC2A, WASHC2C,
WASHC2FP, WASHC4, WASHC5, WASL, WASL-DT, WBP4, WDCP, WDFY1, WDFY3, WDFY3-AS2, WDPCP, WDR11, WDR11-DT, WDR18, WDR19, WDR24, WDR25, WDR31, WDR33, WDR35, WDR35-DT, WDR36, WDR37, WDR38, WDR43,
WDR45B, WDR46, WDR47, WDR53, WDR59, WDR6, WDR70, WDR72, WDR73, WDR74, WDR77, WDR81, WDR83, WDR83OS, WDR93, WEE1, WEE2-AS1, WFDC3, WFS1, WHAMM, WHSC1L2P, WIPI1, WIZ, WNT2B, WRAP53,
WRNIP1, WSB1, WSB2, WTIP, WWC2-AS2, WWOX, WWOX-AS2, WWP1, WWP2, XBP1, XKR9, XNDC1N, XPC, XPNPEP3, XPO1, XPO4, XPOT, XPOTP1, XPR1, XRCC3, XRCC4, XRCC5, XRCC6, XRN1, XTBD1,
XXYLT1, XYLB, YAE1, YAE1-DT, YAF2, YAP1, YARS1, YBEY, YBX1, YBX1P7, YBX3, YIF1A, YIF1B, YIPF2, YIPF3, YJU2, YJU2B, YKT6, YLPM1, YME1L1, YOD1, YPEL1, YPEL2, YPEL3, YPEL3-DT,
YTHDC1, YTHDC2, YTHDF1, YWHAE, YWHAEP7, YWHAG, YWHAH, YWHAZ, YY1AP1, Y_RNA, Z82244.2, Z93241.1, Z93930.2, Z93930.3, Z97653.1, Z99572.1, ZBBX, ZBED11, ZBED3, ZBED3-AS1, ZBED6, ZBED8, ZBED8L, ZBTB10, ZBTB14,
ZBTB17, ZBTB18, ZBTB22, ZBTB24, ZBTB33, ZBTB34, ZBTB35, ZBTB38, ZBTB4, ZBTB45, ZBTB7B, ZBTB9, ZC2HC1C, ZC3H10, ZC3H11A, ZC3H12A, ZC3H12C, ZC3H15, ZC3H18, ZC3H3, ZC3H4, ZC3H6, ZC3H7B, ZC3HC1, ZCCHC17,
ZCCHC2, ZCCHC4, ZCCHC7, ZCRB1, ZCWPW2, ZDHHC1, ZDHHC12, ZDHHC13, ZDHHC16, ZDHHC17, ZDHHC18, ZDHHC2, ZDHHC21, ZDHHC24, ZDHHC5, ZDHHC7, ZDHHC8, ZEB1, ZEB1-AS1, ZER1, ZFAND2B, ZFAND5, ZFAND6, ZFAS1, ZFC3H1,
ZFHX3, ZFP1, ZFP14, ZFP30, ZFP62, ZFP90, ZFPL1, ZFPM1, ZFR, ZFYVE21, ZFYVE27, ZFYVE28, ZGPAT, ZHX1, ZHX1-C8orf76, ZIM2, ZKSCAN1, ZKSCAN2, ZKSCAN5, ZKSCAN8, ZMAT1, ZMAT2, ZMAT3, ZMAT5, ZMIZ1,
ZMIZ1-AS1, ZMPSTE24, ZMYM5, ZMYND12, ZMYND8, ZNF10, ZNF101, ZNF106, ZNF133, ZNF134, ZNF136, ZNF143, ZNF143-AS1, ZNF148, ZNF165, ZNF169, ZNF174, ZNF182, ZNF189, ZNF19, ZNF195, ZNF20, ZNF200, ZNF205, ZNF212,
ZNF213-AS1, ZNF217, ZNF221, ZNF225, ZNF225-AS1, ZNF226, ZNF227, ZNF23, ZNF232, ZNF232-AS1, ZNF235, ZNF236, ZNF24, ZNF248, ZNF25, ZNF25-DT, ZNF250, ZNF251, ZNF252P, ZNF252P-AS1, ZNF253, ZNF254, ZNF256, ZNF26, ZNF260,
ZNF266, ZNF268, ZNF271P, ZNF276, ZNF276-AS1, ZNF280C, ZNF280D, ZNF281, ZNF282, ZNF283, ZNF285, ZNF286A, ZNF292, ZNF296, ZNF3, ZNF30, ZNF304, ZNF317, ZNF318, ZNF319, ZNF321P, ZNF331, ZNF337, ZNF33A, ZNF341,
ZNF341-AS1, ZNF345, ZNF346, ZNF350, ZNF354B, ZNF37BP, ZNF391, ZNF396, ZNF398, ZNF407-AS1, ZNF408, ZNF410, ZNF416, ZNF419, ZNF426, ZNF426-DT, ZNF428, ZNF43, ZNF431, ZNF432, ZNF438, ZNF442, ZNF443, ZNF444, ZNF445,
ZNF451, ZNF460, ZNF461, ZNF473, ZNF48, ZNF483, ZNF490, ZNF491, ZNF496, ZNF500, ZNF501, ZNF510, ZNF512B, ZNF519, ZNF526, ZNF527, ZNF530, ZNF543, ZNF546, ZNF547, ZNF548, ZNF550, ZNF551, ZNF552, ZNF554,
ZNF556, ZNF561, ZNF561-AS1, ZNF563, ZNF564, ZNF569, ZNF57, ZNF570, ZNF574, ZNF576, ZNF580, ZNF581, ZNF583, ZNF585A, ZNF587B, ZNF589, ZNF593, ZNF594, ZNF594-DT, ZNF596, ZNF598, ZNF609, ZNF611, ZNF620, ZNF621,
ZNF623, ZNF624, ZNF627, ZNF629, ZNF638, ZNF641, ZNF644, ZNF649, ZNF658, ZNF664, ZNF668, ZNF672, ZNF687-AS1, ZNF689, ZNF696, ZNF7, ZNF701, ZNF708, ZNF709, ZNF721, ZNF724, ZNF74, ZNF749, ZNF76, ZNF766,
ZNF77, ZNF770, ZNF773, ZNF774, ZNF775, ZNF776, ZNF781, ZNF782, ZNF784, ZNF786, ZNF790, ZNF791, ZNF792, ZNF8-DT, ZNF800, ZNF813, ZNF816, ZNF816-ZNF321P, ZNF823, ZNF827, ZNF836, ZNF837, ZNF839, ZNF841, ZNF844,
ZNF862, ZNF875, ZNF878, ZNF891, ZNF892, ZNFX1, ZNG1B, ZNG1E, ZNHIT1, ZNHIT3, ZNRD2, ZNRF1, ZNRF2, ZNRF3, ZNRF3-AS1, ZSCAN10, ZSCAN12, ZSCAN16-AS1, ZSCAN2, ZSCAN20, ZSCAN30, ZSCAN32, ZSCAN5A, ZSCAN5A-AS1, ZSCAN9,
ZSWIM1, ZSWIM3, ZSWIM6, ZSWIM7, ZUP1, ZZEF1
